# sensitive to L-thialysine

Organism: Schizosaccharomyces pombe
Source: PomBase single-locus phenotype annotations

A phenotype observed in the vegetative growth phase of the life cycle in which cells show increased sensitivity to L-thialysine. Cells stop growing (and may die) at a concentration of L-thialysine that allows wild type cells to grow.

Genes whose perturbation gives this phenotype (2):
- rhb1 (Rheb GTPase Rhb1): rhb1-P37A (amino_acid_mutation, Not assayed or wild type, cell growth assay) PMID:16262791; rhb1-Y36A (amino_acid_mutation, Not assayed or wild type, cell growth assay) PMID:16262791; rhb1-S21G,P37A (amino_acid_mutation, Not assayed or wild type, cell growth assay) PMID:16262791; 12 more
- tor1 (TORC2 serine/threonine protein kinase Tor1): tor1delta (deletion, cell growth assay) PMID:17179073

Identifier: FYPO:0001525
Synonyms: hypersensitive to L-thialysine; sensitive to L-thialysine during vegetative growth
Parent terms: is a increased sensitivity to chemical during vegetative growth
